Albinism
Homo sapiens, Enrichr library Rare Diseases AutoRIF ARCHS4 Predictions

Set type: genes associated with a disease
Resource: https://amp.pharm.mssm.edu/geneshot/

Genes (200):
ABCD1 ACP5 ADIPOR2 AKT1 ALDH4A1 AMDHD2 ANO6 ANXA5 AP1B1 AP5B1 APH1A APOC1 APOC4-APOC2 APOE ARAP1 ARFGEF2 ARG1 ARHGEF11 ASAH1 ATP13A3 BACE2 BCAP31 BLTP2 C8A C8B
CABLES1 CALR CAPG CD63 CD68 CDK2 CEBPB CERS2 CLCN7 CLN6 CLPTM1 CLUH COLGALT1 COPG1 CREG1 CRTAP CTSA CTSB CTSD CTSL CTSZ CYFIP1 CYP27A1 DAB2 DCT
DPP7 EIF4G1 EMILIN2 EXOC3 FAH FAM120A FCGRT FLII FLVCR2 FMN1 FTH1 FTL FURIN GAA GAK GANAB GBA1 GJB1 GLMP GM2A GNS GPNMB GPR137B GPR143 GRAMD4
GRINA GRN GSTO1 GSTP1 GUCD1 HDLBP HEXA HEXB HM13 HMG20B HMGXB3 HS1BP3 HTT IFI30 IGF2R IL13RA1 INTS1 ISY1-RAB43 ITIH1 ITIH4 LAMP1 LHFPL2 LRRC59 MAFG MAN2B1
MAP3K11 MAPKAPK2 MAT1A MBL2 MFSD12 MGAT1 MITF MLANA MOGS MYO1E MYO9B NAGLU NINJ1 NOP9 NPC1 NPC2 NPL NPLOC4 NUCB1 OCA2 OGFR OSGIN1 P4HB PACSIN2 PAH
PCNX3 PHACTR1 PIEZO1 PLEKHM2 PLEKHO2 PLG PLOD3 PMEL POR PPIF PPP6R1 PSAP PYGL RAB20 RAB32 RAB5C RAB7B RNH1 RPN1 RPTOR RRBP1 RXRA SBNO2 SDF4 SDS
SEC61A1 SHMT1 SIRPA SLC15A3 SLC16A6 SLC24A5 SLC38A10 SLC39A7 SLC43A3 SLC45A2 SLC4A2 SMG5 SND1 SOX10 SPSB1 SQOR SQSTM1 SRXN1 ST3GAL4 ST6GALNAC2 STOM SUPT6H TBC1D16 TBC1D2B TBC1D9B
TEKTIP1 TFAP2A TGOLN2 TKT TLN1 TMBIM1 TMEM127 TMEM63B TNFRSF14 TNS3 TOM1 TPP1 TRIM25 TRPM1 TSPAN4 TTYH3 TYR TYRP1 UAP1L1 VAC14 VAT1 WDR1 WDR81 ZDHHC5 ZFYVE26
